GO term: kinesin binding
Species: Caenorhabditis elegans
Database: Gene Ontology annotations
Description: Interacting selectively and non-covalently and stoichiometrically with kinesin, a member of a superfamily of microtubule-based motor proteins that perform force-generating tasks such as organelle transport and chromosome segregation.
Identifier: GO:0019894
Parent terms: is a cytoskeletal protein binding
Aspect: molecular function
Evidence codes: IBA biological aspect of ancestor; IEA electronic annotation; IMP mutant phenotype; IPI physical interaction; ISS sequence or structural similarity

Genes annotated directly (9):
- air-2 (Aurora/IPL1-related protein kinase 2): enables, IPI with zen-4 PMID:11050384
- kap-1 (Kinesin-associated protein): enables, IEA
- kca-1 (Kinesin Cargo Adaptor): enables, IPI with unc-116 PMID:15883196
- klc-2 (Kinesin light chain): enables, IPI with unc-16 PMID:15563606; IPI with unc-116 PMID:15883196; IBA
- ptl-1 (Microtubule-associated protein): enables, IPI with unc-104 PMID:21569846
- syd-2 (Liprin-alpha): enables, IPI with unc-104 PMID:19880746
- tcc-1 (Ribosome-binding protein 1): enables, IPI with unc-116 PMID:23699393
- unc-16 (JNK-interacting protein): enables, IMP PMID:11738026; IBA
- unc-76 (MitMem_reg domain-containing protein;UNC-76): enables, ISS PMID:9096408

Genes annotated directly: enables, IBA (4):
- anc-1 (Calponin-homology (CH) domain-containing protein;KASH domain-containing protein;Nuclear anchorage protein 1)
- klc-1 (Kinesin light chain)
- osm-5 (Intraflagellar transport protein 88 homolog)
- pkhm-2 (PH domain-containing protein;RUN domain-containing protein)
